# nucleotide-excision repair, preincision complex assembly

Organism: Canis lupus familiaris
Source: Gene Ontology annotations
Aspect: biological process
Evidence codes: IBA biological aspect of ancestor; IEA electronic annotation

The aggregation, arrangement and bonding together of proteins on DNA to form the multiprotein complex involved in damage recognition, DNA helix unwinding, and endonucleolytic cleavage at the site of DNA damage. This assembly occurs before the phosphodiester backbone of the damaged strand is cleaved 3' and 5' of the site of DNA damage.

Genes annotated directly (1):
- GTF2H5 (general transcription factor IIH subunit 5): involved in, IBA; IEA

Identifier: GO:0006294
Synonyms: nucleotide-excision repair, preincision complex formation
Parent terms: is a protein-DNA complex assembly; part of nucleotide-excision repair
